Organism: Gallus gallus
Source: Gene Ontology annotations
Aspect: cellular component
Evidence codes: IEA electronic annotation

Genes annotated directly (2):
- IDH3A: part of, IEA
- IDH3B: part of, IEA

GO term: isocitrate dehydrogenase complex (NAD+)
Complex that possesses isocitrate dehydrogenase (NAD+) activity.
Identifier: GO:0045242
Parent terms: is a tricarboxylic acid cycle heteromeric enzyme complex; is a oxidoreductase complex
